Organism: Candida tropicalis MYA-3404
Source: Gene Ontology annotations
Aspect: biological process
Evidence codes: IEA electronic annotation

Genes annotated directly (2):
- PDE2 (3',5'-cyclic-nucleotide phosphodiesterase): acts upstream of or within, IEA
- PDE1 (3',5'-cyclic-nucleotide phosphodiesterase PDE1): acts upstream of or within, IEA

GO term: negative regulation of Ras protein signal transduction
Any process that stops, prevents, or reduces the frequency, rate or extent of Ras protein signal transduction.
Identifier: GO:0046580
Synonyms: down regulation of Ras protein signal transduction; down-regulation of Ras protein signal transduction; downregulation of Ras protein signal transduction
Parent terms: is a regulation of Ras protein signal transduction; is a negative regulation of small GTPase mediated signal transduction
Regulates: negatively regulates Ras protein signal transduction
